GO term: animal organ development
Species: Mus musculus
Database: Gene Ontology annotations
Description: Development of a tissue or tissues that work together to perform a specific function or functions. Development pertains to the process whose specific outcome is the progression of a structure over time, from its formation to the mature structure. Organs are commonly observed as visibly distinct structures, but may also exist as loosely associated clusters of cells that work together to perform a specific function or functions.
Identifier: GO:0048513
Synonyms: development of an organ; organogenesis
Parent terms: is a animal gross anatomical part developmental process
Child terms with annotated genes: kidney development (366); placenta development (197); brain development (789); sensory organ development (717); heart development (663); muscle organ development (287); gonad development (276); animal organ morphogenesis (1116); respiratory tube development (252); lung development (249); pancreas development (91); animal organ regeneration (68); biomineral tissue development (100); skin development (310); maintenance of animal organ identity (5); hematopoietic or lymphoid organ development (134); embryonic organ development (553); gland development (525); animal organ maturation (29); genitalia development (52); cartilage development (188); convergent extension involved in organogenesis (7); uterus development (31); urinary bladder development (4); bone development (242); trachea development (22); mesenchyme development (240); adipose tissue development (70); gallbladder development (4); carotid body glomus cell differentiation (1); ureter development (19); larynx development (3)
Aspect: biological process
Further genes annotated only to more specific terms: 3150
Evidence codes: IBA biological aspect of ancestor; IEA electronic annotation; IMP mutant phenotype; ISS sequence or structural similarity

Genes annotated directly (8):
- Tbx5 (T-box 5): involved in, ISS
- Invs (inversin): acts upstream of or within, IMP PMID:9771707
- Nppc (natriuretic peptide type C): acts upstream of or within, IMP PMID:17439653
- Ctnnb1 (catenin beta 1): acts upstream of or within, IMP (results in development of urethra of male) PMID:18635608
- Barx1 (BarH-like homeobox 1): acts upstream of or within, IMP (results in development of pyloric antrum) PMID:19208343
- Hlx (H2.0-like homeobox): acts upstream of or within, IMP (results in development of gallbladder primordium) PMID:8557196
- Nkx3-2 (NK3 homeobox 2): acts upstream of or within, IMP (results in development of pyloric antrum) PMID:19208343
- Zeb1 (zinc finger E-box binding homeobox 1): acts upstream of or within, IMP PMID:11681996

Genes annotated directly: involved in, IEA (78):
Adgrv1, Agrn, Ahr, Alx4, Aplp1, Ascl3, Ascl4, Ascl5, Atp7a, Bmp5, Casp8, Celsr1, Celsr2, Cer1, Ctns, Dand5, Dlg5, Dll4, Egf, Eif2b2, Eif2b4, Enpp1, Epha2, Epha4, Epha5,
Epha6, Epha7, Ephb3, Ephb4, Erbb2, Erbb3, Ereg, Foxe1, Foxe3, Foxp1, Foxp2, Gata1, Gata2, Gata3, Gata6, Gdf3, Grin2b, Gsc, Hes5, Hif1a, Hivep3, Ift54, Inhba, Insm1, Insr,
Irx1, Irx2, Irx3, Irx4, Irx5, Irx6, Kitl, Loxl3, Lrrk2, Mkx, Nek8, Nkx2-1, Nkx2-4, Ntrk3, Nup133, Pgf, Pkn1, Rbpj, Scn5a, Sim1, Sim2, Slc2a10, St14, Tbc1d23, Tgfbr3,
Tgm1, Ube3a, Wdr11

Genes annotated directly: involved in, IBA (11):
- Sobp (sine oculis binding protein)
- Fxr2 (FMR1 autosomal homolog 2)
- Tlx1 (T cell leukemia, homeobox 1)
- Tlx3 (T cell leukemia, homeobox 3)
- Nrg3 (neuregulin 3)
- Fmr1 (fragile X messenger ribonucleoprotein 1)
- Rai2 (retinoic acid induced 2)
- Nrg2 (neuregulin 2)
- Gh (growth hormone)
- Fxr1 (FMR1 autosomal homolog 1)
- Tlx2 (T cell leukemia, homeobox 2)
